disk
Homo sapiens, Harmonizome dataset GeneRIF Biological Term Annotations

Set type: biological term
Association: gene-biological term associations from literature-supported statements describing functions of genes
Measurement: association by literature curation

Genes (17):
- MMP28 (matrix metallopeptidase 28)
- COL1A1 (collagen type I alpha 1 chain)
- MMP1 (matrix metallopeptidase 1)
- PRPH2 (peripherin 2)
- F11 (coagulation factor XI)
- PKP2 (plakophilin 2)
- RUNX2 (RUNX family transcription factor 2)
- GJA1 (gap junction protein alpha 1)
- DES (desmin)
- APOA1 (apolipoprotein A1)
- TNFSF10 (TNF superfamily member 10)
- TNFRSF10A (TNF receptor superfamily member 10a)
- ACAN (aggrecan)
- TNFRSF10B (TNF receptor superfamily member 10b)
- PROM1 (prominin 1)
- PAX2 (paired box 2)
- CCN2 (cellular communication network factor 2)
